Organism: Saccharomyces cerevisiae S288C
Source: Alliance of Genome Resources disease annotations
Evidence codes: IEA electronic annotation

Associated genes (1):
- MUP1 (Mup1p): marker via orthology, IEA based on SLC7A5 (Hsa)

Further genes annotated to more specific terms (1):
- PRE3 (proteasome core particle subunit beta 1)

Disease: esophagitis
INFLAMMATION, acute or chronic, of the ESOPHAGUS caused by BACTERIA, chemicals, or TRAUMA.
Identifier: DOID:11963
Synonyms: acute esophagitis
Parent terms: is a esophageal disease
Child terms with annotated genes: peptic esophagitis (1)
